Set: sloping forehead
Species: Homo sapiens
Database: Harmonizome dataset HPO Gene-Disease Associations
Description: Inclination of the anterior surface of the forehead from the vertical more than two standard deviations above the mean (objective); or apparently excessive posterior sloping of the forehead in a lateral view. (Human Phenotype Ontology, HP_0000340)
Link: http://compbio.charite.de/hpoweb/showterm?id=HP:0000340
Set type: phenotype
Association: gene-phenotype associations by mapping disease genes to disease phenotypes
Measurement: association by data aggregation

Genes (76):
MKS1 MCPH1 TMEM231 KIF11 DYM ASNS B9D2 OCLN NDE1 LTBP4 FANCC CTSD RPGRIP1L ASPM CEP57 ABCC9 TMEM216 WDR62 SLC25A19 FANCG PSAT1 VPS33B PCNT ERCC6 DDX11
RAD51C QARS FANCD2 FANCF BUB3 TUBGCP6 B9D1 NBN SC5D KAT6B CEP290 ATR TCTN2 GLI3 RNU4ATAC CPT2 FANCB CDK5RAP2 RUNX2 MGP ERCC4 VIPAS39 WDPCP ZNF335 RELN
FANCM TMEM67 KIFBP NSUN2 NHEJ1 STAMBP BUB1 EMG1 SETBP1 CEP135 FANCL KIF7 FANCI TTI2 PALB2 BRCA2 PHGDH BUB1B SLX4 BRIP1 RPGRIP1 FANCE LIG4 FANCA CEP152
CC2D2A
